childhood spinal muscular atrophy
Rattus norvegicus, Rat Genome Database disease ontology annotations

A spinal muscular atrophy that is associated with the survival of motor neuron protein in childhood and that has material basis in variation in the SMN gene.

Identifier: DOID:0060160
Synonyms: spinal muscular atrophies of childhood; spinal muscular atrophy 1; spinal muscular atrophy of childhood; survival motor neuron spinal muscular atrophy
Parent terms: is a spinal muscular atrophy; is a Nervous System Heredodegenerative Disorders
Child terms with annotated genes: intermediate spinal muscular atrophy (1); spinal muscular atrophy with progressive myoclonic epilepsy (1); juvenile spinal muscular atrophy (1); Werdnig-Hoffmann disease (3); Spinal Muscular Atrophy with Congenital Bone Fractures (2); Monomelic Amyotrophy (3)
Evidence codes: ISO sequence orthology

Genes annotated directly (2):
- Dync1h1 (dynein cytoplasmic 1 heavy chain 1): ISO from CTD
- Smn1 (survival of motor neuron 1, telomeric): ISO from CTD PMID:17924536

Further genes annotated to more specific terms (8):
- Ascc1 (activating signal cointegrator 1 complex subunit 1)
- Arpp21 (cAMP regulated phosphoprotein 21)
- Slit1 (slit guidance ligand 1)
- Ryr3 (ryanodine receptor 3)
- Sptan1 (spectrin, alpha, non-erythrocytic 1)
- Asah1 (N-acylsphingosine amidohydrolase 1)
- Trip4 (thyroid hormone receptor interactor 4)
- Vps54 (VPS54 subunit of GARP complex)
